Disease: Cervical Adenocarcinoma
Species: Homo sapiens
Database: DisGeNET, all sources
UMLS: C0279672
Class: Neoplastic Process

Score 0.1 to 0.3 (1):
TP53

Score below 0.1, mostly text-mined (81):
- CDKN2A (cyclin dependent kinase inhibitor 2A)
- ERBB2 (erb-b2 receptor tyrosine kinase 2)
- H3P10 (H3 histone pseudogene 10)
- KRAS (KRas proto-oncogene, GTPase)
- CCND1 (cyclin D1)
- CTNNB1 (catenin beta 1)
- EGFR (epidermal growth factor receptor)
- IL6 (interleukin 6)
- PTEN (phosphatase and tensin homolog)
- RASSF1 (Ras association domain family member 1)
- MUC16 (mucin 16, cell surface associated)
- ZNF582 (zinc finger protein 582)
- MIR362 (microRNA 362)
- ANXA5 (annexin A5)
- APC (APC regulator of Wnt signaling pathway)
- BCL2 (BCL2 apoptosis regulator)
- BRAF (B-Raf proto-oncogene, serine/threonine kinase)
- CDH1 (cadherin 1)
- CDKN3 (cyclin dependent kinase inhibitor 3)
- CLDN7 (claudin 7)
- CSN2 (casein beta)
- DAPK1 (death associated protein kinase 1)
- EPHA3 (EPH receptor A3)
- ERBB3 (erb-b2 receptor tyrosine kinase 3)
- ERCC1 (ERCC excision repair 1, endonuclease non-catalytic subunit)
- F3 (coagulation factor III, tissue factor)
- FABP4 (fatty acid binding protein 4)
- MTOR (mechanistic target of rapamycin kinase)
- GPER1 (G protein-coupled estrogen receptor 1)
- PDIA3 (protein disulfide isomerase family A member 3)
- HDGF (heparin binding growth factor)
- HRAS (HRas proto-oncogene, GTPase)
- IL12RB2 (interleukin 12 receptor subunit beta 2)
- INHA (inhibin subunit alpha)
- LIPA (lipase A, lysosomal acid type)
- MCM5 (minichromosome maintenance complex component 5)
- MT-CO2 (mitochondrially encoded cytochrome c oxidase II)
- NME1 (NME/NM23 nucleoside diphosphate kinase 1)
- NOTCH1 (notch receptor 1)
- NOTCH2 (notch receptor 2)
- PGR (progesterone receptor)
- ABCB1 (ATP binding cassette subfamily B member 1)
- PIK3CA (phosphatidylinositol-4,5-bisphosphate 3-kinase catalytic subunit alpha)
- PRKCA (protein kinase C alpha)
- MAPK10 (mitogen-activated protein kinase 10)
- PTGS1 (prostaglandin-endoperoxide synthase 1)
- PTGS2 (prostaglandin-endoperoxide synthase 2)
- SDC1 (syndecan 1)
- SFRP1 (secreted frizzled related protein 1)
- SFRP2 (secreted frizzled related protein 2)
- SFRP4 (secreted frizzled related protein 4)
- SFRP5 (secreted frizzled related protein 5)
- HLTF (helicase like transcription factor)
- SOX1 (SRY-box transcription factor 1)
- STAT3 (signal transducer and activator of transcription 3)
- STK11 (serine/threonine kinase 11)
- TIMP3 (TIMP metallopeptidase inhibitor 3)
- VIL1 (villin 1)
- SOX14 (SRY-box transcription factor 14)
- SOCS3 (suppressor of cytokine signaling 3)
- CLDN1 (claudin 1)
- RGN (regucalcin)
- NDC80 (NDC80 kinetochore complex component)
- WIF1 (Wnt inhibitory factor 1)
- TMCC1 (transmembrane and coiled-coil domain family 1)
- SMUG1 (single-strand-selective monofunctional uracil-DNA glycosylase 1)
- PHGDH (phosphoglycerate dehydrogenase)
- DKK3 (dickkopf Wnt signaling pathway inhibitor 3)
- CHFR (checkpoint with forkhead and ring finger domains)
- TBX20 (T-box transcription factor 20)
- CIP2A (cellular inhibitor of PP2A)
- SOX17 (SRY-box transcription factor 17)
- PPP1R2C (PPP1R2 family member C)
- KCNH6 (potassium voltage-gated channel subfamily H member 6)
- MTDH (metadherin)
- DNAJB7 (DnaJ heat shock protein family (Hsp40) member B7)
- CA13 (carbonic anhydrase 13)
- MIR27A (microRNA 27a)
- MIR424 (microRNA 424)
- MIR363 (microRNA 363)
- MTCO2P12 (MT-CO2 pseudogene 12)
